Organism: Sus scrofa
Source: Gene Ontology annotations
Aspect: biological process
Evidence codes: IBA biological aspect of ancestor; IEA electronic annotation

Genes annotated directly (5):
- DNAH2 (dynein axonemal heavy chain 2): involved in, IEA
- DNAAF2 (dynein axonemal assembly factor 2): involved in, IBA; IEA
- DRC2 (dynein regulatory complex subunit 2): involved in, IBA
- RFX3 (regulatory factor X3): involved in, IEA
- DRC1 (dynein regulatory complex subunit 1): involved in, IBA; IEA

Further genes annotated to more specific terms (121):
AKAP4, ARMC12, ATP1A4, ATP2B4, BBOF1, CABS1, CATSPER1, CATSPER2, CATSPER3, CATSPER4, CATSPERD, CATSPERE, CATSPERZ, CCDC146, CCDC181, CEP131, CEP78, CFAP107, CFAP141, CFAP157, CFAP161, CFAP20, CFAP206, CFAP210, CFAP276,
CFAP43, CFAP44, CFAP45, CFAP46, CFAP52, CFAP54, CFAP58, CFAP61, CFAP65, CFAP77, CFAP90, CFAP95, CFAP97D1, CIMAP1A, CIMIP2A, CIMIP2C, DDX4, DNAAF11, DNAAF5, DNAAF6, DNAH1, DNAH11, DNAH12, DNAH17, DNAH3,
DNAH6, DNAH9, DNAI3, DNALI1, DRC4, DRC5, DRC7, DRC9, DZIP1, EFCAB9, EFHB, EFHC2, ENKUR, F1SMB6, FAM170A, GK2, HOATZ, IFT81, ING2, IQUB, LDHC, LRRC23, LRRC46, MEIG1, MNS1,
NME7, NME8, PACRG, PFN4, PIERCE2, QRICH2, RIBC1, RIBC2, RLN2, ROPN1, ROPN1L, RSPH4A, RSPH6A, RSPH9, SLC22A16, SLC9B2, SORD, SPACA9, SPAG8, SPEF2, SPMIP10, SPMIP6, SPMIP8, SPMIP9, TBC1D21,
TEKT1, TEKT2, TEKT3, TEKT4, TEKT5, TEKTIP1, TEKTL1, TMEM217, TMEM232, TNP1, TPGS1, TSSK4, TSSK6, TTC21A, TTLL1, TTLL3, TTLL5, TTLL8, TXNDC2, VDAC3, ZMYND12

GO term: cilium-dependent cell motility
Cell motility due to the motion of one or more eukaryotic cilia. A eukaryotic cilium is a specialized organelle that consists of a filiform extrusion of the cell surface. Each cilium is bounded by an extrusion of the cytoplasmic (plasma) membrane, and contains a regular longitudinal array of microtubules, anchored basally in a centriole.
Identifier: GO:0060285
Synonyms: cilium cell motility; microtubule-based flagellar cell motility
Parent terms: is a cilium or flagellum-dependent cell motility
Child terms with annotated genes: flagellated sperm motility (113); cilium movement involved in cell motility (121)
